ICD10 inguinal hernia K40
Homo sapiens, Enrichr library UK Biobank GWAS v1

Set type: genes mapped to variants associated with a trait
Resource: https://www.ukbiobank.ac.uk/tag/gwas/

Genes (32):
- AGTR2 (angiotensin II receptor type 2)
- AIG1 (androgen induced 1)
- BNC2 (basonuclin zinc finger protein 2)
- CHRDL1 (chordin like 1)
- CRISPLD2 (cysteine rich secretory protein LCCL domain containing 2)
- CWC27 (CWC27 spliceosome associated cyclophilin)
- DIPK2B (divergent protein kinase domain 2B)
- DLEU7 (deleted in lymphocytic leukemia 7)
- DNAJC27 (DnaJ heat shock protein family (Hsp40) member C27)
- EBF2 (EBF transcription factor 2)
- EFEMP1 (EGF-like fibulin extracellular matrix protein 1)
- ELN (elastin)
- ERC2 (ELKS/RAB6-interacting/CAST family member 2)
- GABBR2 (gamma-aminobutyric acid type B receptor subunit 2)
- HAND2 (heart and neural crest derivatives expressed 2)
- HLA-B (major histocompatibility complex, class I, B)
- HLA-DQB2 (major histocompatibility complex, class II, DQ beta 2)
- HLA-G (major histocompatibility complex, class I, G)
- LINC02869 (long independently transcribed non-coding RNA 2869)
- LY86 (lymphocyte antigen 86)
- LYPLAL1 (lysophospholipase like 1)
- MSX1 (msh homeobox 1)
- NOTCH4 (notch receptor 4)
- OR14J1 (olfactory receptor family 14 subfamily J member 1)
- PGBD1 (piggyBac transposable element derived 1)
- RAB11FIP2 (RAB11 family interacting protein 2)
- RXFP2 (relaxin family peptide receptor 2)
- SCAND3 (SCAN domain containing 3)
- SRPX (sushi repeat containing protein X-linked)
- VGLL2 (vestigial like family member 2)
- WT1 (WT1 transcription factor)
- ZSCAN9 (zinc finger and SCAN domain containing 9)
